# Codeine Metabolism Pathway

Organism: Mus musculus
Source: PathWhiz, Enrichment Map gene sets
Note: members projected from human orthologs

Genes (3):
Oprm1, Cyp3a16, Cyp2d22

Identifier: PW000597
